regulation of translation
Canis lupus familiaris, Gene Ontology annotations

Any process that modulates the frequency, rate or extent of the chemical reactions and pathways resulting in the formation of proteins by the translation of mRNA or circRNA.

Identifier: GO:0006417
Synonyms: regulation of protein anabolism; regulation of protein biosynthesis; regulation of protein formation; regulation of protein synthesis
Parent terms: is a post-transcriptional regulation of gene expression; is a regulation of protein metabolic process
Regulates: regulates translation
Child terms with annotated genes: regulation of translational initiation (48); regulation of translational elongation (8); regulation of translational termination (8); translational readthrough (6); translational attenuation (1); negative regulation of translation (77); regulation of translation in response to stress (6); positive regulation of translation (80); regulation of mitochondrial translation (17); circadian regulation of translation (1); regulation of translation at synapse (4); regulation of cytoplasmic translation (24)
Aspect: biological process
Evidence codes: IBA biological aspect of ancestor; IEA electronic annotation

Genes annotated directly (3):
- A0A8I3MDV1: involved in, IBA
- A0A8I3S624: involved in, IBA
- MRPL4 (mitochondrial ribosomal protein L4): involved in, IBA

Genes annotated directly: involved in, IEA (27):
NANOS3, DDX25, DUS3L, FOXO3, CPEB3, FXR2, AIRE, RACK1, TCOF1, NOLC1, NEURL1, GEMIN5, FXR1, RBM4B, NANOS1, BOLL, CPEB1, MAPKAPK5, FMR1, EIF2A, NAT10, CPEB2, A0A8I3QJS7, ALKBH5, DAZAP1,
CPEB4, NANOS2

Genes annotated directly: involved in, IBA; IEA (5):
GCN1, METTL18, MSI1, MSI2, PUM3

Further genes annotated to more specific terms (168):
RPL13A, GSPT1, DAZL, EEFSEC, ENC1, GRB7, SEPSECS, TPR, DHX9, EIF2S1, BZW2, UHMK1, MTOR, DDX6, UPF1, IREB2, PPP1R15A, PLD1, LARP1B, ZAR1, EIF3K, SECISBP2, RPS3, DHX29, IGF2BP1,
RPUSD4, PRMT1, CTIF, PURA, DAPK3, OGT, KHDRBS1, CNOT10, GIGYF2, GUF1, USP16, LARP4, PKP1, ALKBH1, EIF2B1, ZFP36L2, PARP16, CSDE1, MIF4GD, ZCCHC13, CNOT1, TRIM71, EPRS1, TOB1, TENT5B,
DAPL1, PIWIL2, SESN2, EIF2AK1, QKI, FASTKD3, JMJD4, POLR2G, SHMT2, MRPL13, LOC479071, EIF5B, NIBAN1, C8orf88, EIF4A3, SAMD4A, PRR16, HNRNPD, HABP4, SELENOF, PCIF1, ZAR1L, MTG2, NSUN3, TACO1,
PATL2, BZW1, AGO2, EEF2, METTL5, EIF5A, EIF4G2, SSB, SYNCRIP, RPS4X, HELZ, EIF2B5, MALSU1, EIF4EBP3, EIF5, EIF3B, UPF3A, ERBB2, NFAT5, LARP4B, MIR448, NCBP1, BCL3, METTL3, TRMT10C,
SHFL, PATL1, TIA1, LOC608750, IL6, A0A8I3RYR0, LRPPRC, EIF2AK3, UPF3B, SMYD5, WTIP, IFRD2, SLC6A6, EIF4EBP2, IMPACT, SECISBP2L, NCK1, A0A8I3P1P7, SAMD4B, RPS6KB1, PRKDC, ZFP36L1, GIGYF1, PRG3, RPUSD3,
PAIP1, ZNF385A, EIF4ENIF1, PAIP2, TRNAU1AP, MTG1, SRP9, AGO1, NSUN5, PAIP2B, RCC1L, RMND1, EIF4G1, LARP1, ZFP36, NCK2, CIRBP, CAPRIN1, ETF1, NUCLEOLIN, A0A8I3Q7M7, CALR, EIF2B2, ILF3, TRAP1,
PRRC2A, RIDA, PRRC2C, EIF4EBP1, EIF5A2, GZMB, PYM1, TNRC6A, PINK1, LIMD1, HHEX, EEF2K, THBS1, OGFOD1, A0A8I3PUR5, CNBP, TRUB2, DHX36
